Gene set: Hypertrophic neuropathy of Dejerine-Sottas
Species: Homo sapiens
Database: Enrichr library Rare Diseases GeneRIF ARCHS4 Predictions
Set type: genes associated with a disease
Resource: https://www.ncbi.nlm.nih.gov/gene/about-generif

Genes (200):
ABCA2, ABL1, ABR, ACAP3, ACTN4, ADD1, ADGRB2, ADORA1, AGAP3, AKT1, ANAPC2, ANKRD52, AP2B1, AP2M1, AP3D1, APP, ARF3, ARHGAP35, ARHGEF11, ARHGEF2, ARHGEF25, ASPNAT, ATN1, ATP13A2, ATP1A3,
ATP2A2, ATXN2L, ATXN7L3, BAG6, BCL2L2, BLTP2, BRSK1, BTBD2, CALM3, CAMKK2, CAMTA2, CCAR2, CDC42BPB, CDK16, CENPB, CEP170B, CIC, CLIP2, CLPTM1, CLSTN3, CLTC, CMTR1, CNTNAP1, CTIF, DAB2IP,
DCTN1, DGCR2, DGKZ, DIRAS1, DLG4, DNAJB2, DNAJC5, DNAJC6, DNM1, DYNC1H1, DYNLL2, EIF4G1, EIF4H, EXOC7, FAIM2, FAM168A, FAM168B, FBXL19, GABBR1, GANAB, GAS7, GBF1, GCN1, GDI1, GIT1,
GNB1, GNB2, GNL1, GPR107, GPRC5B, GRINA, GTF3C1, HCN2, HDLBP, HTT, HUWE1, IGSF8, INPPL1, INTS1, ITPK1, KCNJ9, KCTD2, KDM5C, KIF1C, KLC2, LGI3, LMTK3, LYNX1, MAP1A, MAP3K10,
MAP4, MAPK8IP1, MAPK8IP3, MAPRE3, MBP, MEGF8, MFN2, MINK1, MLLT1, MPRIP, MTCL2, MTSS2, MTURN, NACC1, NACC2, NCDN, NCOR2, NCS1, NDST1, NEURL4, NFE2L1, NOMO1, NOP9, NUMA1, OGDH,
PHRF1, PI4KA, PIP5K1C, PKD1, PLEKHB1, PLEKHM2, PLXNB3, PPFIA3, PPP1R9B, PPP2R5B, PPP3R1, PRKACA, PRNP, PRPF8, PRRC2A, PRRC2B, PTPA, PTPN11, PTPN23, RAB35, RAB5B, RALGDS, RANGAP1, RNF187, RUSC2,
RUSF1, SBF1, SCAF1, SDF4, SEC16A, SEC61A1, SEPTIN4, SEPTIN5, SH3BP5L, SH3GLB2, SIN3B, SKI, SLC25A23, SLC4A2, SMG5, SNPH, SORT1, SPTAN1, SPTBN1, SPTBN2, SPTBN4, SREBF2, SRRM2, STRN4, STXBP1,
SUPT5H, SUPT6H, TAOK2, TBC1D9B, TEF, TFE3, THRA, TMEM184B, TMEM63B, TNPO2, TOLLIP, TOM1L2, TPPP, UBA1, UBQLN1, UBR4, UPF1, USP19, USP5, WBP2, YWHAG, ZC3H7B, ZDHHC5, ZER1, ZSWIM8
